Organism: Candida albicans SC5314
Source: Gene Ontology annotations
Aspect: biological process
Evidence codes: IEP expression pattern; IGI genetic interaction; IMP mutant phenotype

Genes annotated directly (5):
- GAL1 (galactokinase): acts upstream of or within, IGI with SGD:S000000224 PMID:3062368; IMP PMID:27614020
- GAL10 (bifunctional UDP-glucose 4-epimerase/aldose 1-epimerase): acts upstream of or within, IGI with SGD:S000000223 PMID:17178245; IMP PMID:17178245; IEP PMID:17178245; IMP PMID:27614020
- GAL7 (UDP-glucose:hexose-1-phosphate uridylyltransferase): acts upstream of or within, IMP PMID:27614020
- RTG1 (Rtg1p): acts upstream of or within, IMP PMID:27614020
- RTG3 (Rtg3p): acts upstream of or within, IMP PMID:27614020

GO term: galactose catabolic process
The chemical reactions and pathways resulting in the breakdown of galactose, the aldohexose galacto-hexose.
Identifier: GO:0019388
Synonyms: galactose breakdown; galactose catabolism; galactose degradation
Parent terms: is a galactose metabolic process; is a hexose catabolic process
Child terms with annotated genes: beta-D-galactose catabolic process via UDP-galactose, Leloir pathway (1)
